# DG(15:0/0:0/20:1n9)

Organism: Homo sapiens
Source: Harmonizome dataset HMDB Metabolites of Enzymes
Set type: metabolite
Association: protein-metabolite associations by manual literature curation
Measurement: association by literature curation

Genes (108):
AGK, AKAP13, ARAF, ARHGAP29, ARHGAP45, ARHGEF2, ARHGEF28, AWAT1, AWAT2, BRAF, CDC42BPA, CDC42BPB, CDC42BPG, CDIPT, CDS1, CDS2, CEL, CHPT1, CIT, DAGLA, DAGLB, DEF8, DGAT1, DGAT2, DGAT2L6,
DGKA, DGKB, DGKD, DGKE, DGKG, DGKH, DGKI, DGKK, DGKQ, GAL3ST1, GMIP, KSR1, KSR2, LIPC, LIPE, LIPF, LIPG, LPL, MOGAT1, MOGAT2, MOGAT3, MYO9B, PCYT1A, PGS1, PITPNM1,
PLCB1, PLCB2, PLCB3, PLCB4, PLCD1, PLCD3, PLCD4, PLCE1, PLCG1, PLCG2, PLCH1, PLCH2, PLCZ1, PLEKHM1, PLEKHM3, PLPP1, PLPP2, PLPP3, PNLIP, PNLIPRP1, PNLIPRP2, PNLIPRP3, PNPLA2, PNPLA3, PNPLA4,
PRKCA, PRKCB, PRKCD, PRKCE, PRKCG, PRKCH, PRKCI, PRKCQ, PRKCZ, PRKD1, PRKD2, PRKD3, RAF1, RAPGEF2, RASGRP1, RASGRP2, RASGRP4, RASSF1, ROCK1, ROCK2, SGMS1, SGMS2, SLC27A1, STAC3, TNS2,
TRPC3, TRPC6, TRPC7, UNC13A, UNC13B, UNC13C, VAV2, VAV3

Link: http://www.hmdb.ca/metabolites/HMDB55991
